abnormal intestinal cholesterol absorption
Mus musculus (genes given as human orthologs), Harmonizome dataset MPO Gene-Phenotype Associations

any anomaly in the ability of the body to take up cholesterol into the blood by absorption from the small intestine (Mammalian Phenotype Ontology, MP_0002645)

Link: http://www.informatics.jax.org/searches/Phat.cgi?id=MP:0002645
Set type: phenotype
Association: gene-phenotype associations from phenotyping studies of knockout mice
Measurement: association by various assays depending on phenotype

Genes (13):
- ABCA1 (ATP binding cassette subfamily A member 1)
- ABCB4 (ATP binding cassette subfamily B member 4)
- CCKAR (cholecystokinin A receptor)
- CD36 (CD36 molecule (CD36 blood group))
- CYP7A1 (cytochrome P450 family 7 subfamily A member 1)
- CYP8B1 (cytochrome P450 family 8 subfamily B member 1)
- HSD3B7 (hydroxy-delta-5-steroid dehydrogenase, 3 beta- and steroid delta-isomerase 7)
- MUC1 (mucin 1, cell surface associated)
- NPC1L1 (NPC1 like intracellular cholesterol transporter 1)
- NR0B2 (nuclear receptor subfamily 0 group B member 2)
- PNLIP (pancreatic lipase)
- SLC10A2 (solute carrier family 10 member 2)
- SOAT2 (sterol O-acyltransferase 2)
